# Ascending loop of Henle cell, Kidney

Organism: Mus musculus
Source: CellMarker 2.0
Tissue: Kidney
Condition: normal

Marker genes (2):
- Umod (uromodulin): experiment (PMID 32487174)
- Slc12a1 (solute carrier family 12, member 1): experiment (PMID 32487174)

Papers: Systematic assessment of tissue dissociation and storage biases in single-cell and single-nucleus RNA-seq workflows. Genome biology 2020 (PMID 32487174)
